# proctolin receptor activity

Organism: Drosophila melanogaster
Source: Gene Ontology annotations
Aspect: molecular function
Evidence codes: IDA direct assay; IPI physical interaction

Combining with the neuropeptide proctolin, to initiate a change in cell activity.

Genes annotated directly (1):
- Proc-R (Proctolin receptor): enables, IPI with Proc PMID:12804582; IDA PMID:14555656

Identifier: GO:0035236
Parent terms: is a neuropeptide receptor activity
